SK-N-AS
Homo sapiens, Harmonizome dataset COSMIC Cell Line Gene CNV Profiles

Set type: cell line
Association: gene-cell line associations by copy number variation of gene across cell lines
Measurement: copy number variation by microarray

High copy number (1):
PTBP1

Low copy number (4):
OR52N5, CFHR3, CFHR1, OR52N1
